cell volume homeostasis
Schizosaccharomyces pombe, Gene Ontology annotations

Any process involved in maintaining the steady state of a cell's volume. The cell's volume refers to the three-dimensional space occupied by a cell.

Identifier: GO:0006884
Synonyms: regulation of cell volume
Parent terms: is a regulation of cell size; is a cellular homeostasis
Child terms with annotated genes: intracellular water homeostasis (1)
Aspect: biological process
Evidence codes: IMP mutant phenotype

Genes annotated directly (2):
- msy2 (MS ion channel protein 2): involved in, IMP (happens during hypotonic response) PMID:22910366
- msy1 (MS ion channel protein 1): involved in, IMP (happens during hypotonic response) PMID:22910366

Further genes annotated to more specific terms (1):
pkd2
